Organism: Homo sapiens
Source: Enrichr library Jensen COMPARTMENTS
Set type: proteins located in a subcellular compartment
Resource: http://compartments.jensenlab.org/

Genes (41):
- AKT3 (AKT serine/threonine kinase 3)
- ATM (ATM serine/threonine kinase)
- BTG2 (BTG anti-proliferation factor 2)
- CC2D1A (coiled-coil and C2 domain containing 1A)
- CCNA2 (cyclin A2)
- CCNB1 (cyclin B1)
- CCNB2 (cyclin B2)
- CDC20 (cell division cycle 20)
- CDC25B (cell division cycle 25B)
- CDC25C (cell division cycle 25C)
- CDK1 (cyclin dependent kinase 1)
- CDK2 (cyclin dependent kinase 2)
- CDKN1A (cyclin dependent kinase inhibitor 1A)
- CHEK1 (checkpoint kinase 1)
- CHEK2 (checkpoint kinase 2)
- CKS2 (CDC28 protein kinase regulatory subunit 2)
- DRG2 (developmentally regulated GTP binding protein 2)
- ESPL1 (extra spindle pole bodies like 1, separase)
- FBXO43 (F-box protein 43)
- INCENP (inner centromere protein)
- LIN28A (lin-28 RNA binding posttranscriptional regulator A)
- MAP2K6 (mitogen-activated protein kinase kinase 6)
- MAPK11 (mitogen-activated protein kinase 11)
- MASTL (microtubule associated serine/threonine kinase like)
- MPHOSPH8 (M-phase phosphoprotein 8)
- NEK2 (NIMA related kinase 2)
- ODAD3 (outer dynein arm docking complex subunit 3)
- PDPK1 (3-phosphoinositide dependent protein kinase 1)
- PLK1 (polo like kinase 1)
- PSMB5 (proteasome 20S subunit beta 5)
- PSMD14 (proteasome 26S subunit, non-ATPase 14)
- PTCH1 (patched 1)
- PTPA (protein phosphatase 2 phosphatase activator)
- PTTG1 (PTTG1 regulator of sister chromatid separation, securin)
- SFN (stratifin)
- TAF9 (TATA-box binding protein associated factor 9)
- TP53 (tumor protein p53)
- TSPYL2 (TSPY like 2)
- TUFT1 (tuftelin 1)
- WEE1 (WEE1 G2 checkpoint kinase)
- ZC3HC1 (zinc finger C3HC-type containing 1)

Gene list: Cyclin B1-CDK1 complex
